Organism: Drosophila melanogaster
Source: FlyBase gene groups

Set and mynd domain family (SMYD) (15):
- Smyd3 (SET and MYND domain containing, class 3)
- Smyd4-1 (SET and MYND domain containing, class 4, member 1)
- Smyd4-2 (SET and MYND domain containing, class 4, member 2)
- Smyd4-3 (SET and MYND domain containing, class 4, member 3)
- Smyd4-4 (SET and MYND domain containing, class 4, member 4)
- Smyd5 (SET and MYND domain containing, class 5)
- SmydA-1 (SET and MYND domain containing, arthropod-specific, member 1)
- SmydA-2 (SET and MYND domain containing, arthropod-specific, member 2)
- SmydA-3 (SET and MYND domain containing, arthropod-specific, member 3)
- SmydA-4 (SET and MYND domain containing, arthropod-specific, member 4)
- SmydA-5 (SET and MYND domain containing, arthropod-specific, member 5)
- SmydA-6 (SET and MYND domain containing, arthropod-specific, member 6)
- SmydA-7 (SET and MYND domain containing, arthropod-specific, member 7)
- SmydA-8 (SET and MYND domain containing, arthropod-specific, member 8)
- SmydA-9 (SET and MYND domain containing, arthropod-specific, member 9)

Set domain lysine methyltransferases (SET) (15):
- Hmt4-20 (Histone methyltransferase 4-20)
- ash1 (absent, small, or homeotic discs 1)
- G9a (G9a)
- trx (trithorax)
- Set2 (SET domain containing 2)
- Set1 (SET domain containing 1)
- CG33230 (uncharacterized protein)
- trr (trithorax-related)
- NSD (Nuclear receptor binding SET domain protein)
- E(z) (Enhancer of zeste)
- Setd3 (SET domain containing 3)
- Set8 (SET domain containing 8)
- egg (eggless)
- CG4565 (uncharacterized protein)
- Su(var)3-9 (Suppressor of variegation 3-9)

Unclassified protein-lysine n-methyltransferases (KMT-U) (11):
- CG10584 (uncharacterized protein)
- CG10947 (uncharacterized protein)
- CG2614 (uncharacterized protein)
- CG3337 (uncharacterized protein)
- CG7889 (uncharacterized protein)
- CG9154 (uncharacterized protein)
- CG9643 (uncharacterized protein)
- gpp (grappa)
- ham (hamlet)
- HemK2 (HemK methyltransferase 2)
- Lpt (Lost PHDs of trr)

Gene group: Protein-lysine n-methyltransferases (KMT)
Identifier: FBgg0000272
Parent terms: subgroup of Protein methyltransferases (P-METH)
Child terms with annotated genes: Set and mynd domain family (SMYD) (15); Set domain lysine methyltransferases (SET) (15); Unclassified protein-lysine n-methyltransferases (KMT-U) (11)
